Organism: Xenopus laevis
Source: Alliance of Genome Resources disease annotations
Evidence codes: IEA electronic annotation

Associated genes (1):
- pex5.S (peroxisomal biogenesis factor 5 S homeolog): implicated via orthology, IEA based on PEX5 (Hsa)

Disease: peroxisome biogenesis disorder 2A
A Zellweger syndrome that has material basis in homozygous mutation in the PEX5 gene on chromosome 12p13.
Identifier: DOID:0080477
Synonyms: PBD2A; peroxisome biogenesis disorder 2A (Zellweger)
Parent terms: is a peroxisomal biogenesis disorder; is a Zellweger syndrome
